Organism: Gallus gallus
Source: Gene Ontology annotations
Aspect: biological process
Evidence codes: IBA biological aspect of ancestor; IEA electronic annotation; IMP mutant phenotype; ISS sequence or structural similarity

Genes annotated directly (2):
- ACTN1 (actinin, alpha 1): involved in, IMP (occurs in skeletal muscle myoblast) PMID:19166831
- CAPN3 (calpain 3): involved in, ISS

Genes annotated directly: involved in, IBA; IEA (4):
CSRP3, MYOM2, MYOZ1, MYOZ2

Genes annotated directly: involved in, IEA (10):
A0A8V0ZUU8, ACTN2, CASQ2, FLII, KRT24, LMOD2, LOC107050773, MYPN, SIX5, TCAP

Genes annotated directly: involved in, IBA (14):
A0A8V0YA44 CSRP1 FHOD3 IGFN1 KRT8 MYBPC2 MYBPC3 MYBPHL MYLK3 MYOM1 MYOM3 TNNT2 TNNT3 WDR1

GO term: sarcomere organization
The myofibril assembly process that results in the organization of muscle actomyosin into sarcomeres. The sarcomere is the repeating unit of a myofibril in a muscle cell, composed of an array of overlapping thick and thin filaments between two adjacent Z discs.
Identifier: GO:0045214
Synonyms: sarcomere alignment; sarcomere organisation
Parent terms: is a actomyosin structure organization; part of myofibril assembly
